# MACULAR DEGENERATION

Organism: Homo sapiens
Source: Enrichr library ClinVar 2025
Set type: genes associated with a disease
Resource: https://www.ncbi.nlm.nih.gov/clinvar/

Genes (15):
- HTRA1 (HtrA serine peptidase 1)
- RAX2 (retina and anterior neural fold homeobox 2)
- ABCA4 (ATP binding cassette subfamily A member 4)
- PRPH2 (peripherin 2)
- ARMS2 (age-related maculopathy susceptibility 2)
- HNRNPC (heterogeneous nuclear ribonucleoprotein C)
- ERCC6 (ERCC excision repair 6, chromatin remodeling factor)
- FBN2 (fibrillin 2)
- FBLN5 (fibulin 5)
- PGBD3 (piggyBac transposable element derived 3)
- HMCN1 (hemicentin 1)
- C3 (complement C3)
- CFB (complement factor B)
- RPGR (retinitis pigmentosa GTPase regulator)
- CNGA3 (cyclic nucleotide gated channel subunit alpha 3)
